Organism: Rattus norvegicus
Source: Gene Ontology annotations
Aspect: biological process
Evidence codes: IEA electronic annotation; IMP mutant phenotype; ISO sequence orthology; ISS sequence or structural similarity

Genes annotated directly (6):
- Icam1 (intercellular adhesion molecule 1): involved in, IMP PMID:10517906
- Il6 (interleukin 6): acts upstream of or within, ISO
- Irak1 (interleukin-1 receptor-associated kinase 1): involved in, IEA; ISO
- Mdk (midkine): involved in, ISS; IEA; ISO
- Nfat5 (nuclear factor of activated T-cells 5): involved in, IEA; ISO
- Tnf (tumor necrosis factor): involved in, IEA; ISO

Genes annotated directly: involved in, ISO (9):
Ets1, Fut7, Itgb2, Mir21, Mir92a1, Mir92a2, Rela, Rhoa, Traf6

Further genes annotated to more specific terms (18):
Pawr, Gp1ba, Epha4, Elane, Alox5, St3gal4, Efnb2, Selp, Capn1, Sell, Gcnt1, Ccr2, Chst2, Fut4, Sele, Chst4, Itga4, Ptafr

GO term: positive regulation of leukocyte adhesion to vascular endothelial cell
Any process that activates or increases the frequency, rate or extent of leukocyte adhesion to vascular endothelial cell.
Identifier: GO:1904996
Synonyms: up regulation of leukocyte adhesion to vascular endothelial cell; up-regulation of leukocyte adhesion to vascular endothelial cell; upregulation of leukocyte adhesion to vascular endothelial cell
Parent terms: is a positive regulation of leukocyte cell-cell adhesion; is a regulation of leukocyte adhesion to vascular endothelial cell
Regulates: positively regulates leukocyte adhesion to vascular endothelial cell
Child terms with annotated genes: positive regulation of leukocyte tethering or rolling (15); positive regulation of leukocyte adhesion to arterial endothelial cell (7)
